positive regulation of adiponectin secretion
Gallus gallus, Gene Ontology annotations

Any process that activates or increases the frequency, rate or extent of the regulated release of adiponectin from a cell.

Identifier: GO:0070165
Synonyms: up regulation of adiponectin secretion; up-regulation of adiponectin secretion; upregulation of adiponectin secretion
Parent terms: is a positive regulation of hormone secretion; is a positive regulation of protein secretion; is a positive regulation of multicellular organismal process; is a regulation of adiponectin secretion
Regulates: positively regulates adiponectin secretion
Aspect: biological process
Evidence codes: IEA electronic annotation

Genes annotated directly (1):
- C1QTNF3 (C1q and TNF related 3): involved in, IEA
